Organism: Saccharomyces cerevisiae S288C
Source: Gene Ontology annotations
Aspect: cellular component
Evidence codes: IBA biological aspect of ancestor; IDA direct assay; IEA electronic annotation; IPI physical interaction

Genes annotated directly (5):
- LAT1 (dihydrolipoyllysine-residue acetyltransferase): part of, IPI PMID:18180296; IDA PMID:2007123; IDA PMID:9038189; IEA; 1 more
- LPD1: part of, IDA PMID:12756305; IPI PMID:18180296
- PDA1: part of, IPI PMID:18180296; IDA PMID:2007123; IBA
- PDB1: part of, IPI PMID:18180296; IDA PMID:2007123; IBA
- PDX1 (Pdx1p): part of, IPI PMID:18180296; IDA PMID:2007123; IDA PMID:7947791; IPI with LAT1 PMID:7947791; 2 more

GO term: pyruvate dehydrogenase complex
A multi-enzyme complex that catalyzes the oxidative decarboxylation of pyruvate to form acetyl-CoA. The complex comprises multiple copies of three enzymes referred to as E1, E2 and E3: pyruvate dehydrogenase (E1, which may be a homodimer or a heterotetramer of two alpha and two beta subunits, depending on species), dihydrolipoamide S-acetyltransferase (E2), and dihydrolipoamide dehydrogenase (E3). Additional proteins may also be present.
Identifier: GO:0045254
Synonyms: pyruvate dehydrogenase complex (lipoamide)
Parent terms: is a alpha-ketoacid dehydrogenase complex; is a acetyltransferase complex
